microRNA set: CHST5
Species: Homo sapiens
Database: miEAA, miRTarBase mature

microRNAs (1):
- hsa-miR-218-5p
